Organism: Mus musculus
Source: MSigDB 2026.2.Mm, Mammalian Phenotype Ontology

Members (181):
Ybx1, Atpaf1, Slc40a1, Ndufs4, Akr1b8, Lgals3, Selenov, Akr1c21, Ncf1, Zfp36, Cyp11b2, H3f4, Rcan1, Pex13, G6pdx, Trim47, Aifm1, Steap4, Gsta4, Mtm1, Nfe2l2, Ace2, Gpx1, Nos3, Ppargc1a,
Pus1, Plekha5, Zcchc17, Prdx6, Ahsp, Abcg2, Tm9sf5, Apoe, Rps2, Rnf20, Trim29, Pon3, Ralbp1, Slc25a48, Nlrp3, Tmem70, Prdx3, Adm, Afg3l2, Ass1, Prdx1, Pla2g6, Hmox1, Neil2, Aldh3a2,
Mettl3, Pon1, Glmp, Coq9, Gpx4, Ntmt1, Slc5a5, Immt, Lacc1, Arl6ip5, Clp1, Blvra, Xdh, Pgam5, Vps35, Aldh1b1, Nos1ap, Dguok, Qdpr, Ifng, Trp53inp1, Gdap1, Adipoq, Aldh7a1, Plin5,
Dkc1, Hoxa11os, Gpx7, Gstz1, Camk2d, Atp7a, Acsm3, Erp44, Msrb1, Prdx4, Rac2, Tomm7, Sod2, Zfp106, Ldlr, Rps9, Tmco1, Stat1, Mstn, Gfer, Hint2, Pclaf, Fth1, Cldn17, Gpr75,
Polg, Atm, Rpl39l, Sgms1, Idh2, Prm2, Hus1, Lep, Cyp4v3, Hat1, Micu1, Xpc, Rgn, Pex11b, Morn2, Msra, Pink1, Gclm, Ndufa13, Ahcy, Cox14, Nrros, Cat, Tmem225, Kcna1,
Ncf2, Galt, Slu7, Rpl13a, Wrn, Nqo1, Hfe, Sqstm1, Cybb, Igfbp3, Cbs, Tecrl, Sike1, Nfe2l1, Vasn, Trp53, Prdx5, Selenof, Shc1, Fbln5, Nox1, Tigar, Exph5, Rasa3, Nox4,
Tmem135, Slc25a12, Jun, Rnf7, Ddi2, Usp10, Ppm1k, Orai1, Mrps5, Kansl1, Cdk5rap1, Trpm2, Nadk2, Trap1, Mocos, Ggct, Abcb10, Bmi1, Clec12a, Sod1, Ide, Kl, Top1mt, Mrs2, Pon2,
Lancl1, Serpina3k, Fbxl5, Bcl2l13, mt-Nd6, Pdss2

Gene list: MP_ABNORMAL_REDOX_ACTIVITY
any anomaly in the processes that maintain the redox environment of a cell or compartment within a cell
Exact source: MP:0003186
